Organism: Homo sapiens
Source: Enrichr library BioPlex 2017
Set type: proteins that physically interact with the named protein or belong to its complex
Resource: http://bioplex.hms.harvard.edu/

Genes (24):
ATG16L1, C12orf43, C6orf141, CSPP1, DSN1, EPS15, EPS15L1, FAM170A, FCHO2, KIF2B, KNL1, KTN1, LTBR, MIS12, MYO18A, NDC80, NSL1, NUF2, PMF1, SNAP29, SPC24, SPECC1L, TKT, ZWINT

Set: SPC25
